Organism: Sus scrofa
Source: Gene Ontology annotations
Aspect: biological process
Evidence codes: IEA electronic annotation

Genes annotated directly (1):
- VPS35 (VPS35 retromer complex component): involved in, IEA

Further genes annotated to more specific terms (5):
ERBIN, GRIP2, NSG1, RAB11A, SCRIB

GO term: neurotransmitter receptor transport, endosome to plasma membrane
The directed movement of neurotransmitter receptor from the endosome to the plasma membrane in transport vesicles.
Identifier: GO:0099639
Parent terms: is a neurotransmitter receptor transport to plasma membrane; is a endosome to plasma membrane protein transport
Child terms with annotated genes: neurotransmitter receptor transport, endosome to postsynaptic membrane (5)
